Stevens-Johnson Syndrome
Homo sapiens, Harmonizome dataset CTD Gene-Disease Associations

Link: http://ctdbase.org/detail.go?type=disease&acc=MESH:D013262
Set type: disease
Association: gene-disease associations by manual literature curation
Measurement: association by literature curation

Genes (470):
ALB, HLA-A, HLA-C, NOS2, HLA-B, MIF, PTGER3, CSF3, SLC22A7, IFNG, CYP3A4, NR3C1, IL1B, IL6, PPP3CA, TNF, DNASE1, TGFB1, POR, VEGFA, ABCB1, DDIT3, HSPA8, ABCC3, DUSP1,
JUN, MYC, CBLL1, IL10, GCLM, BCL2, HPGD, UGT2B17, ABCC4, UGT1A1, PRLR, MPO, CTSL, CTH, FMO3, CD47, SLC16A2, HMOX1, NAT2, CAT, ARRDC3, S100A9, CASP3, BAX, LPIN1,
CALR, TMIE, S100A8, PLAT, ACOT4, CXCL8, GADD45A, KRT23, ARHGEF3, ASS1, ALDH1A1, NFKB1, HERPUD1, PLA2G12A, PNPLA3, BCL2L1, GRN, ECH1, ASL, PTGS2, SERPINE1, CTSB, HSD17B4, EGR1, DNAJA1,
IL1A, RIOK2, VLDLR, TP53, UNG, ENPEP, ATP1A1, MMP3, GLDC, ATF3, SHMT1, AKR7A3, IGF1, RNF125, CP, SPON2, PEX11A, IHH, IFRD1, FMO2, CDKN1A, ABCC1, SLC22A1, CHDH, CCL5,
P4HA1, IGFBP3, NQO1, FMO1, TNFRSF12A, PPARG, SLC16A6, IL4, TRADD, SRM, BIVM, HMGCS2, FKBP5, PLCL1, CYP2U1, DENND2B, GSTT1, KIFAP3, INSIG2, MAPKAPK2, CSNK2A1, PDGFA, MVP, CD36, RELN,
MXD1, NR2F2, GTPBP4, ISOC1, TMEM98, RELA, PON1, DNAJC5, BNIP3, NFIB, GLUL, CLU, VIM, SYT12, DBP, GPX2, FGF21, BBC3, VNN1, VCL, VCAM1, ABCC2, ARRDC4, TMTC2, PARP1,
ACTA1, SLC7A11, DTX4, ACSL1, PIR, ACOT1, PRC1, CCN1, ARHGAP26, SDHC, MAP3K4, SRXN1, ANXA1, CD74, F10, FXYD1, COL5A3, AIFM2, GNAT1, LGR5, ICAM1, GCLC, CXCL10, TGFB2, ME1,
S100A10, SLC37A1, TJP3, MYO1E, NDRG1, PCP4L1, SPHK1, NUPR1, PCK1, PDIA6, F3, XBP1, MAST3, CYP1A2, MYO6, SCN1B, DBT, HNRNPAB, MAG, DKK1, NR1D1, PLXNA2, CALM1, SAT1, INHBE,
ID2, CLDN1, CPT1A, CNNM4, FN1, SOCS7, C3, SGK2, SLC38A4, CMPK2, CYP1A1, CSF1, MARCKS, FOS, CASP8, PKP2, PSMD4, PPARA, AGT, SLC22A9, EFNB1, NPR1, IRF6, RCAN2, C8B,
CCL2, FZD4, TCF3, KCNK1, ANGEL2, PFDN2, EIF3J, BDNF, PM20D2, PHF13, AIFM1, COL1A2, CYP2C9, MEOX2, INMT, SLC13A2, RORC, ABHD2, FNBP1, SLC22A5, PLK1, HSD17B11, CDKN3, ATP23, TESK2,
ARL15, MIMS2, GHR, PCTP, UNC5B, SDS, F2, FADS2, EHHADH, EPAS1, ARFIP1, NPC1, CREM, PRELID3B, ARHGEF19, OMA1, MAP3K7, CDK7, CRIP2, SLC22A2, PLA1A, IL6R, CTNNB1, HAO2, ACSL6,
GRK5, NFKBIE, NAT1, TMEM64, LIPG, ITPR1, DNAJB9, CXCL2, MEGF9, FGA, SLC10A1, TIMP1, SLC13A3, AURKA, KYAT1, GPAT3, CHORDC1, SLC23A2, PGRMC1, RAMP2, GOT1, KLHL27, SKA2, COL4A4, SLC19A3,
BIRC5, PHLDA1, CBR1, FOXQ1, GBE1, ENPP1, HMGB1, PDLIM7, LOXL2, SLC2A1, SLC16A1, DERL3, RNF152, RELL1, ONECUT2, USP18, SIK1, TXNL1, PGD, SOD2, CDKN1B, SORT1, JUP, NIFK, ANKRD1,
PPL, ARHGEF5, TMEM53, PACSIN3, MICALL1, PLSCR1, RBM3, SLC3A2, ZNF189, PDK4, BTG3, LGALS3BP, USP2, PLK4, CYP2C19, LOX, TJP1, IGFBP5, HSPA5, IL15RA, FNDC3A, NR2F1, TOB1, ASF1B, SPARC,
KIFC2, SHCBP1, PELI2, CCNB1, AIMP2, CPS1, LMCD1, LUM, FBLN1, PCSK9, XDH, CDCA2, PPARD, JUND, CDK6, SDF2L1, HADHB, TEX261, CLIC4, IGSF10, LDB2, BHLHA15, COX6B2, PCSK4, SPIRE1,
TMEM106C, RB1, TFRC, FABP2, FOXA2, DHRS4, NUCB2, PTPRF, PDGFB, PLTP, ARG1, FGF1, ADH4, ATP2A2, PLXNB1, RSRC1, HUNK, PLA2G4A, STYX, RIOX2, PLIN3, PRR16, MARCHF2, TNFSF11, BACE1,
ACADL, IL3, HTRA1, GAMT, ARHGAP45, SAT2, TNFRSF11B, NRG4, ZC3H13, SOCS6, NAPEPLD, ANGPTL6, SEH1L, NLN, OSBPL8, LRRC59, GREM2, MFGE8, NOL3, NAP1L1, RND1, NHERF1, CYP2E1, EPHX2, NUCLEOLIN,
NEDD4L, ADM, RFC3, MGST2, S1PR1, HIF1A, PREB, DENND5A, CBX6, MED10, DYRK3, LHX6, SMARCA1, MAPRE3, NR5A2, NFE2L2, TTL, APBB1IP, ATP6V0A2, MYBL2, CASP9, HSPA1A, LIFR, S100A11, ACACB,
ACOT2, GPD2, RASD1, ECHS1, FAS, GADD45B, FMO4, MTDH, MCM10, ATF5, ULK2, PLIN5, DEXI, DEPDC7, NFX1, CENPW, ASNS, NR1D2, ANGPTL4, PLXNA3
